Organism: Homo sapiens
Source: Enrichr library Jensen TISSUES
Set type: genes or proteins expressed in a tissue or cell type
Resource: http://tissues.jensenlab.org/

Genes (40):
HTR7, SLC6A3, PRL, REN, PDYN, DRD2, SLC6A4, POMC, CHRNA4, TH, SNCA, MAOB, PITX3, SAP25, HTR2C, GCH1, DAD1, DDC, ANKK1, CNR1, TAC1, DBH, FOS, BDNF, HTR1A,
MAOA, PRKN, PPP1R1B, DRD3, SLC18A2, GDNF, GRK4, DRD4, NR4A2, COMT, DRD1, TAAR1, NTS, DRD5, GPR6

Gene list: Dopaminergic_system
